# A4GNT

Organism: Homo sapiens
Source: Enrichr library BioPlex 2017
Set type: proteins that physically interact with the named protein or belong to its complex
Resource: http://bioplex.hms.harvard.edu/

Genes (11):
- ABHD14A (abhydrolase domain containing 14A)
- ARF5 (ARF GTPase 5)
- CILK1 (ciliogenesis associated kinase 1)
- DIPK1A (divergent protein kinase domain 1A)
- FAM3C (FAM3 metabolism regulating signaling molecule C)
- FANK1 (fibronectin type III and ankyrin repeat domains 1)
- IMPA2 (inositol monophosphatase 2)
- JMJD8 (jumonji domain containing 8)
- POTEF (POTE ankyrin domain family member F)
- PRXL2A (peroxiredoxin like 2A)
- RNF167 (ring finger protein 167)
